pteridine-containing compound biosynthetic process
Drosophila melanogaster, Gene Ontology annotations

The chemical reactions and pathways resulting in the formation of any compound containing pteridine (pyrazino(2,3-dipyrimidine)), e.g. pteroic acid, xanthopterin and folic acid.

Identifier: GO:0042559
Synonyms: pteridine and derivative biosynthesis; pteridine and derivative biosynthetic process; pteridine-containing compound anabolism; pteridine-containing compound biosynthesis; pteridine-containing compound formation; pteridine-containing compound synthesis
Parent terms: is a biosynthetic process; is a pteridine-containing compound metabolic process
Child terms with annotated genes: pteridine biosynthetic process (3); tetrahydrobiopterin biosynthetic process (6); folic acid-containing compound biosynthetic process (9)
Aspect: biological process
Evidence codes: IEA electronic annotation

Genes annotated directly (1):
- pr (purple): involved in, IEA

Further genes annotated to more specific terms (14):
CG12116 Shmt Dhfr Pu Nmdmc se Fpgs2 Sptr CG7560 Pcd Mthfs Fpgs1 Dhpr pug
